# Primary hyperoxaluria type 2

Organism: Homo sapiens
Source: Harmonizome dataset CTD Gene-Disease Associations
Set type: disease
Association: gene-disease associations by manual literature curation
Measurement: association by literature curation

Primary hyperoxaluria (PH) type 2 is a rare disorder of glyoxylate metabolism caused by the deficiency of the enzyme glyoxylate reductase/hydropyruvate reductase (GR/HPR) characterized by a childhood onset with clinical manifestations that include recurrent nephrolithiasis, nephrocalcinosis and end-stage renal disease with subsequent systemic oxalosis. (Orphanet Rare Disease Ontology, Orphanet_93599)

Genes (1):
GRHPR

Link: http://ctdbase.org/detail.go?type=disease&acc=MESH:C536415
